cellular response to interleukin-2
Homo sapiens, miEAA, miRPathDB GO Biological process mature

microRNAs (2):
hsa-miR-141-3p, hsa-miR-23b-3p
